resistance to chemicals: increased (5-fluorouracil)
Nakaseomyces glabratus CBS 138, Candida Genome Database phenotype annotations

Parent terms: is a resistance to chemicals: increased

Genes whose perturbation gives this phenotype (1):
- FCY1 (cytosine deaminase): unspecified, haploid, classical genetics PMID:20617462
